Gene list: ARAP1-AS1
Species: Homo sapiens
Database: Enrichr library lncHUB lncRNA Co-Expression
Set type: genes whose expression correlates most with the named gene across public RNA-seq samples
Resource: https://amp.pharm.mssm.edu/lnchub/

Genes (100):
- IRF3 (interferon regulatory factor 3)
- TSR3 (TSR3 ribosome maturation factor)
- ELOB (elongin B)
- INAFM1 (InaF motif containing 1)
- FKBP2 (FKBP prolyl isomerase 2)
- AARSD1 (alanyl-tRNA synthetase domain containing 1)
- P2RY11 (purinergic receptor P2Y11)
- FAM174C (family with sequence similarity 174 member C)
- FDX2 (ferredoxin 2)
- TMEM219 (transmembrane protein 219)
- EDF1 (endothelial differentiation related factor 1)
- NT5C (5', 3'-nucleotidase, cytosolic)
- RPS19BP1 (ribosomal protein S19 binding protein 1)
- TRMT112 (tRNA methyltransferase activator subunit 11-2)
- DNLZ (DNL-type zinc finger)
- DALRD3 (DALR anticodon binding domain containing 3)
- CCS (copper chaperone for superoxide dismutase)
- MZT2B (mitotic spindle organizing protein 2B)
- PPCDC (phosphopantothenoylcysteine decarboxylase)
- MRPL54 (mitochondrial ribosomal protein L54)
- ATP5F1D (ATP synthase F1 subunit delta)
- MICOS13 (mitochondrial contact site and cristae organizing system subunit 13)
- ATP5ME (ATP synthase membrane subunit e)
- ZBTB48 (zinc finger and BTB domain containing 48)
- BRICD5 (BRICHOS domain containing 5)
- YJU2 (YJU2 splicing factor homolog)
- RFXANK (regulatory factor X associated ankyrin containing protein)
- MRPL23 (mitochondrial ribosomal protein L23)
- BCL7C (BAF chromatin remodeling complex subunit BCL7C)
- NUDT18 (nudix hydrolase 18)
- BLOC1S1 (biogenesis of lysosomal organelles complex 1 subunit 1)
- PMFBP1 (polyamine modulated factor 1 binding protein 1)
- ARFRP1 (ARF related protein 1)
- TSSC4 (tumor suppressing subtransferable candidate 4)
- BAD (BCL2 associated agonist of cell death)
- NDUFA11 (NADH:ubiquinone oxidoreductase subunit A11)
- PEX16 (peroxisomal biogenesis factor 16)
- SURF2 (surfeit 2)
- PNKP (polynucleotide kinase 3'-phosphatase)
- SSNA1 (SS nuclear autoantigen 1)
- CARD9 (caspase recruitment domain family member 9)
- AIP (AHR interacting HSP90 co-chaperone)
- ZNHIT2 (zinc finger HIT-type containing 2)
- DNAJC4 (DnaJ heat shock protein family (Hsp40) member C4)
- NDUFA3 (NADH:ubiquinone oxidoreductase subunit A3)
- PAXX (PAXX non-homologous end joining factor)
- MRPL27 (mitochondrial ribosomal protein L27)
- LSMEM2 (leucine rich single-pass membrane protein 2)
- PHPT1 (phosphohistidine phosphatase 1)
- CCDC61 (coiled-coil domain containing 61)
- LAMTOR4 (late endosomal/lysosomal adaptor, MAPK and MTOR activator 4)
- RNF25 (ring finger protein 25)
- AURKAIP1 (aurora kinase A interacting protein 1)
- DRAP1 (DR1 associated protein 1)
- CCDC12 (coiled-coil domain containing 12)
- MRPL53 (mitochondrial ribosomal protein L53)
- FAM50A (family with sequence similarity 50 member A)
- JOSD2 (Josephin domain containing 2)
- REX1BD (required for excision 1-B domain containing)
- NEIL1 (nei like DNA glycosylase 1)
- ARL6IP4 (ARF like GTPase 6 interacting protein 4)
- MRPL28 (mitochondrial ribosomal protein L28)
- CHKB (choline kinase beta)
- TRAPPC2L (trafficking protein particle complex subunit 2L)
- GADD45GIP1 (GADD45G interacting protein 1)
- NOSIP (nitric oxide synthase interacting protein)
- NDUFA13 (NADH:ubiquinone oxidoreductase subunit A13)
- RNASEK-C17orf49 (RNASEK-C17orf49 readthrough)
- ZFAND2B (zinc finger AN1-type containing 2B)
- LENG1 (leukocyte receptor cluster member 1)
- COMMD4 (COMM domain containing 4)
- FBXL15 (F-box and leucine rich repeat protein 15)
- UBXN1 (UBX domain protein 1)
- UBXN11 (UBX domain protein 11)
- SGF29 (SAGA complex associated factor 29)
- FAU (FAU ubiquitin like and ribosomal protein S30 fusion)
- NDUFAF8 (NADH:ubiquinone oxidoreductase complex assembly factor 8)
- RNASEH2C (ribonuclease H2 subunit C)
- FBXL9P (F-box and leucine rich repeat protein 9, pseudogene)
- NUDT22 (nudix hydrolase 22)
- ZNF688 (zinc finger protein 688)
- CDPF1 (cysteine rich DPF motif domain containing 1)
- WASHC1 (WASH complex subunit 1)
- CHMP6 (charged multivesicular body protein 6)
- PHKG2 (phosphorylase kinase catalytic subunit gamma 2)
- ZNF593 (zinc finger protein 593)
- RAD9A (RAD9 checkpoint clamp component A)
- MYL5 (myosin light chain 5)
- ZNF524 (zinc finger protein 524)
- SNRNP35 (small nuclear ribonucleoprotein U11/U12 subunit 35)
- NDUFS8 (NADH:ubiquinone oxidoreductase core subunit S8)
- BRMS1 (BRMS1 transcriptional repressor and anoikis regulator)
- BACC1 (BPTF associated chromatin complex component 1)
- NDUFB1 (NADH:ubiquinone oxidoreductase subunit B1)
- RNASEK (ribonuclease K)
- ARAP1 (ArfGAP with RhoGAP domain, ankyrin repeat and PH domain 1)
- CHMP2A (charged multivesicular body protein 2A)
- PET100 (PET100 cytochrome c oxidase chaperone)
- IL18BP (interleukin 18 binding protein)
- THAP3 (THAP domain containing 3)
